Organism: Mus musculus
Source: Mouse Genome Informatics, Mammalian Phenotype annotations of single-gene genotypes

Genes whose perturbation gives this phenotype (3):
- Egr3 (early growth response 3): Egr3<tm1Jmi>/Egr3<tm1Jmi> PMID:9731539
- Ntf3 (neurotrophin 3): Ntf3<tm1Jae>/Ntf3<tm1Jae> PMID:7514502; Ntf3<tm1Lfr>/Ntf3<tm1Lfr> PMID:8208292; Ntf3<tm1Jae>/Ntf3<tm1Jae> PMID:9331344; 2 more
- Runx3 (runt related transcription factor 3): Runx3<tm1Yg>/Runx3<tm1Yg> PMID:12093746

Phenotype: absent muscle spindles
absence of the sensory organs in muscle that are involved in the stretch reflex
Identifier: MP:0008468
Synonyms: absent Kuhne spindle; absent neuromuscular spindle
Parent terms: is a decreased muscle spindle number
